Organism: Rattus norvegicus
Source: miEAA, GO Annotations indirect mature

microRNAs (6):
- rno-let-7a-5p
- rno-miR-1-3p
- rno-miR-140-3p
- rno-miR-181d-3p
- rno-miR-200a-3p
- rno-miR-30c-5p

microRNA set: nitric-oxide synthase binding (GO:0050998)
